Organism: Macaca mulatta
Source: Gene Ontology annotations
Aspect: molecular function
Evidence codes: IBA biological aspect of ancestor; IEA electronic annotation; ISS sequence or structural similarity

Genes annotated directly (4):
- ELOVL1: enables, IEA
- ELOVL4: enables, IEA; IBA; ISS
- ELOVL5: enables, IEA; IBA
- MED8 (mediator complex subunit 8): enables, IEA

Genes annotated directly: enables, IBA; IEA (4):
ELOVL3, ELOVL6, ELOVL7, ELOVL2

GO term: fatty acid elongase activity
Catalysis of the reaction: a very-long-chain acyl-CoA + H+ + malonyl-CoA = a very-long-chain 3-oxoacyl-CoA + CO2 + CoA. This reaction is the first (condensation) step of the four-step fatty acid elongation cycle in the endoplasmic reticulum that extends fatty acids of C-16 or longer with an additional 2-C unit.
Identifier: GO:0009922
Synonyms: elongation of very long chain fatty acids activity; ELOVL; very-long-chain 3-ketoacyl-CoA synthase; very-long-chain 3-oxoacyl-CoA synthase; very-long-chain beta-ketoacyl-CoA synthase
Parent terms: is a acyltransferase activity, transferring groups other than amino-acyl groups
